Cell type: Gamma delta(γδ) T cell, Eye
Species: Homo sapiens
Database: CellMarker 2.0
Cell Ontology: CL:0000798
Papers: Intraocular dendritic cells characterize HLA-B27-associated acute anterior uveitis. eLife 2021 (PMID 34783307)
Tissue: Eye
Condition: normal

Marker genes (2):
- NKG7 (natural killer cell granule protein 7): experiment (PMID 34783307)
- TRDC (T cell receptor delta constant): experiment (PMID 34783307)
